# PRKAR1A

Organism: Homo sapiens
Source: Harmonizome dataset Pathway Commons Protein-Protein Interactions
Set type: interacting protein
Association: protein-protein associations from low-throughput or high-throughput protein-protein interaction data
Measurement: association by data aggregation

protein kinase, cAMP-dependent, regulatory, type I, alpha. cAMP is a signaling molecule important for a variety of cellular functions. cAMP exerts its effects by activating the cAMP-dependent protein kinase, which transduces the signal through phosphorylation of different target proteins. The inactive kinase holoenzyme is a tetramer composed of two regulatory and two catalytic subunits. cAMP causes the dissociation of the inactive holoenzyme into a dimer of regulatory subunits bound to four cAMP and two free monomeric catalytic subunits. Four different regulatory subunits and three catalytic subunits have been identified in humans. This gene encodes one of the regulatory subunits. This protein was found to be a tissue-specific extinguisher that down-regulates the expression of seven liver genes in hepatoma x fibroblast hybrids. Mutations in this gene cause Carney complex (CNC). This gene can fuse to the RET protooncogene by gene rearrangement and form the thyroid tumor-specific chimeric oncogene known as PTC2. A nonconventional nuclear localization sequence (NLS) has been found for this protein which suggests a role in DNA replication via the protein serving as a nuclear transport protein for the second subunit of the Replication Factor C (RFC40). Several alternatively spliced transcript variants encoding two different isoforms have been observed. [provided by RefSeq, Jan 2013] (NCBI Entrez Gene Database, 5573)

Genes (308):
GABARAPL2, RNF169, ITGB1, AKAP10, LZTS2, KIAA0232, PDE3A, HNRNPA0, TRAP1, FRMD5, ADCY6, TUBA1A, VIM, ILF3, PKM, ADCY2, RPS16, SQSTM1, BCL2L11, HNRNPR, CALM1, HNRNPD, FNTA, WDR11, HSPA1L,
EEF1A1, GSKIP, PRKAR1B, CTBP2, GDI2, RPL13, PYCARD, IRS4, APC, RFC2, PTGES3, GNAL, GLCCI1, IFT122, CUL3, STBD1, CACNA1B, RNF20, FOXK1, SLC38A5, PI4KA, CCT8, TTC21B, BAG5, DYNLL1,
MAP1LC3B, TUBA1C, RABGAP1, TROAP, HADH, HSPB1, PRKACB, DYNLL2, RPS18, DNAJA1, IFT140, CREB5, YWHAG, PRKAR2B, SYNCRIP, AKAP5, CCNA2, ADCY9, AGO2, RBL1, TMEM160, GPR161, CDK2, MYH9, SIPA1L2,
HNRNPA1, PRDX1, TUBB, WDR35, NPM1, ZBED1, RPL4, HIVEP1, HSP90AB1, LDHB, PDE4DIP, PRPF31, PAM, ARFGEF2, PIK3R4, CREB3L3, HADHA, FAM117A, EIF3E, CDH2, ANP32B, GNAS, ARPC3, CLINT1, TBC1D2B,
NPRL2, NCKAP1, CACNB1, ACTB, ADCY5, FASN, GNAI2, AKAP7, SMURF1, NME2, VAPB, XRCC6, CACYBP, FUS, GNAZ, FAM234B, YWHAB, WNK1, JAK1, ALB, RNF40, TUBB4B, ENAH, GYS1, PXN,
ARFGEF1, NEDD4, HNRNPUL1, HNRNPDL, PPP1R3F, MSL3, CCDC8, RPL18, SMAD2, PRKCD, CRB1, MAP2, GLI1, ARHGAP21, PPM1A, WDCP, ATAD3B, RBL2, ZNF516, SIPA1L3, ADCY3, DDX1, LLGL1, ABCD3, MAP1LC3C,
WDR19, KBTBD7, RTCB, CDK5RAP2, NIPSNAP1, YWHAQ, SET, HNRNPU, RB1, GCDH, LIMD1, SAFB, CTTN, CSNK1E, TECR, ATG2A, HSPA6, HUWE1, MYO7A, SSRP1, CREB3L1, PPP1CA, PFDN5, CMBL, EP400,
ITGA4, FLNA, CACNA1A, CPOX, PYCR2, AKAP9, FN1, RPS2, GABARAPL1, BEX2, CCT2, SUFU, NEK9, RPS4X, CERT1, ELAVL1, PIK3CG, SLC2A4, IQGAP1, EGFR, UBE2I, PALM2AKAP2, SIPA1L1, ATG4B, PRKCI,
NIPSNAP2, HADHB, ADCY1, ILF2, WDR6, CDK4, PLEKHF2, GRB2, GABARAP, DNAAF4, DYRK1A, HSP90AA1, CTNNB1, ATG3, DCAF7, NSMAF, SPTBN1, PRKCB, CCT3, PRPF40A, GSK3B, DDB1, PPM1B, FAM117B, BRD7,
TUBB8, ADCY10, HSPA8, PTGR3, RPS3, CAPN11, PRKAR2A, CSNK1D, FRAT1, MAPK6, FNTB, BAHD1, GNAI1, AGO3, KEAP1, SOX2, PJA2, CDKN2A, MEN1, CACNA1E, NUAK1, CEP250, YWHAH, GLI3, ADCY7,
UBC, CCNE1, TAB1, KAT8, IPO5, FAM120A, GAPDH, UBE2M, NRCAM, IRAK1, RPS17, GSTP1, CBS, PRKACG, PPP1R12A, ATG7, NELL2, GNAI3, DYRK1B, HSPA1B, LDHA, AKAP1, PRKG1, CREBBP, AKAP4,
VAPA, AXIN2, MCRS1, CHMP4B, FAM53C, USP11, AKAP19, AXIN1, PRKACA, NUCLEOLIN, BMAL1, KBTBD6, UBD, SLC25A27, SETD7, PATZ1, TULP3, EP300, CREB3L2, TCEAL5, PPP1R2, AKAP11, PRKX, NXPE4, RCN2,
STXBP1, CREB3L4, RPS13, MAPRE1, ADCY8, HSPD1, ADCY4, SKI

Link: http://www.ncbi.nlm.nih.gov/gene/5573
